# vegetative growth: decreased (5-hydroxymethylfurfural | acetic acid | furfural)

Organism: Saccharomyces cerevisiae S288C
Source: Saccharomyces Genome Database phenotype annotations

Genes whose perturbation gives this phenotype (214):
- AAH1: null, systematic mutation set, inhibitor-supplemented synthetic hydrolysate PMID:25287021
- ADA2: null, systematic mutation set, inhibitor-supplemented synthetic hydrolysate PMID:25287021
- ADK1: null, systematic mutation set, inhibitor-supplemented synthetic hydrolysate PMID:25287021
- AFR1 (Afr1p): null, systematic mutation set, inhibitor-supplemented synthetic hydrolysate PMID:25287021
- ALF1: null, systematic mutation set, inhibitor-supplemented synthetic hydrolysate PMID:25287021
- ANP1: null, systematic mutation set, inhibitor-supplemented synthetic hydrolysate PMID:25287021
- APP1: null, systematic mutation set, inhibitor-supplemented synthetic hydrolysate PMID:25287021
- ARC1: null, systematic mutation set, inhibitor-supplemented synthetic hydrolysate PMID:25287021
- ARO7: null, systematic mutation set, inhibitor-supplemented synthetic hydrolysate PMID:25287021
- ARX1: null, systematic mutation set, inhibitor-supplemented synthetic hydrolysate PMID:25287021
- ATX1: null, systematic mutation set, inhibitor-supplemented synthetic hydrolysate PMID:25287021
- BEM1: null, systematic mutation set, inhibitor-supplemented synthetic hydrolysate PMID:25287021
- BEM2: null, systematic mutation set, inhibitor-supplemented synthetic hydrolysate PMID:25287021
- BEM4: null, systematic mutation set, inhibitor-supplemented synthetic hydrolysate PMID:25287021
- BGL2: null, systematic mutation set, inhibitor-supplemented synthetic hydrolysate PMID:25287021
- BIK1: null, systematic mutation set, inhibitor-supplemented synthetic hydrolysate PMID:25287021
- BIL1: null, systematic mutation set, inhibitor-supplemented synthetic hydrolysate PMID:25287021
- BNA1: null, systematic mutation set, inhibitor-supplemented synthetic hydrolysate PMID:25287021
- BOL2: null, systematic mutation set, inhibitor-supplemented synthetic hydrolysate PMID:25287021
- BOR1: null, systematic mutation set, inhibitor-supplemented synthetic hydrolysate PMID:25287021
- BRO1: null, systematic mutation set, inhibitor-supplemented synthetic hydrolysate PMID:25287021
- BRR1: null, systematic mutation set, inhibitor-supplemented synthetic hydrolysate PMID:25287021
- BUD19: null, systematic mutation set, inhibitor-supplemented synthetic hydrolysate PMID:25287021
- BUD21: null, systematic mutation set, inhibitor-supplemented synthetic hydrolysate PMID:25287021
- BUD25: null, systematic mutation set, inhibitor-supplemented synthetic hydrolysate PMID:25287021
- BUD27: null, systematic mutation set, inhibitor-supplemented synthetic hydrolysate PMID:25287021
- BUD30: null, systematic mutation set, inhibitor-supplemented synthetic hydrolysate PMID:25287021
- BXI1: null, systematic mutation set, inhibitor-supplemented synthetic hydrolysate PMID:25287021
- CBF1: null, systematic mutation set, inhibitor-supplemented synthetic hydrolysate PMID:25287021
- CHO2: null, systematic mutation set, inhibitor-supplemented synthetic hydrolysate PMID:25287021
- COS1: null, systematic mutation set, inhibitor-supplemented synthetic hydrolysate PMID:25287021
- COX18: null, systematic mutation set, inhibitor-supplemented synthetic hydrolysate PMID:25287021
- COX6: null, systematic mutation set, inhibitor-supplemented synthetic hydrolysate PMID:25287021
- CST6: null, systematic mutation set, inhibitor-supplemented synthetic hydrolysate PMID:25287021
- CTF18: null, systematic mutation set, inhibitor-supplemented synthetic hydrolysate PMID:25287021
- CTK3: null, systematic mutation set, inhibitor-supplemented synthetic hydrolysate PMID:25287021
- CTR9: null, systematic mutation set, inhibitor-supplemented synthetic hydrolysate PMID:25287021
- CUS2: null, systematic mutation set, inhibitor-supplemented synthetic hydrolysate PMID:25287021
- DBP7: null, systematic mutation set, inhibitor-supplemented synthetic hydrolysate PMID:25287021
- DCC1: null, systematic mutation set, inhibitor-supplemented synthetic hydrolysate PMID:25287021
- DEG1: null, systematic mutation set, inhibitor-supplemented synthetic hydrolysate PMID:25287021
- DHH1: null, systematic mutation set, inhibitor-supplemented synthetic hydrolysate PMID:25287021
- DID2: null, systematic mutation set, inhibitor-supplemented synthetic hydrolysate PMID:25287021
- EAF7: null, systematic mutation set, inhibitor-supplemented synthetic hydrolysate PMID:25287021
- EMC1: null, systematic mutation set, inhibitor-supplemented synthetic hydrolysate PMID:25287021
- END3: null, systematic mutation set, inhibitor-supplemented synthetic hydrolysate PMID:25287021
- ERG2: null, systematic mutation set, inhibitor-supplemented synthetic hydrolysate PMID:25287021
- ERG24 (delta(14)-sterol reductase): null, systematic mutation set, inhibitor-supplemented synthetic hydrolysate PMID:25287021
- EST3: null, systematic mutation set, inhibitor-supplemented synthetic hydrolysate PMID:25287021
- FAB1: null, systematic mutation set, inhibitor-supplemented synthetic hydrolysate PMID:25287021
- FAR11: null, systematic mutation set, inhibitor-supplemented synthetic hydrolysate PMID:25287021
- FRE8: null, systematic mutation set, inhibitor-supplemented synthetic hydrolysate PMID:25287021
- FYV6: null, systematic mutation set, inhibitor-supplemented synthetic hydrolysate PMID:25287021
- GAL11: null, systematic mutation set, inhibitor-supplemented synthetic hydrolysate PMID:25287021
- GAS1 (1,3-beta-glucanosyltransferase GAS1): null, systematic mutation set, inhibitor-supplemented synthetic hydrolysate PMID:25287021
- GCN2: null, systematic mutation set, inhibitor-supplemented synthetic hydrolysate PMID:25287021
- GCN4 (amino acid starvation-responsive transcription factor GCN4): null, systematic mutation set, inhibitor-supplemented synthetic hydrolysate PMID:25287021
- GEF1: null, systematic mutation set, inhibitor-supplemented synthetic hydrolysate PMID:25287021
- GGA2: null, systematic mutation set, inhibitor-supplemented synthetic hydrolysate PMID:25287021
- GIN4: null, systematic mutation set, inhibitor-supplemented synthetic hydrolysate PMID:25287021
- GLY1 (threonine aldolase GLY1): null, systematic mutation set, inhibitor-supplemented synthetic hydrolysate PMID:25287021
- HGH1: null, systematic mutation set, inhibitor-supplemented synthetic hydrolysate PMID:25287021
- HIS5: null, systematic mutation set, inhibitor-supplemented synthetic hydrolysate PMID:25287021
- HRK1: null, systematic mutation set, inhibitor-supplemented synthetic hydrolysate PMID:25287021
- HSP12 (lipid-binding protein HSP12): null, systematic mutation set, inhibitor-supplemented synthetic hydrolysate PMID:25287021
- HTL1: null, systematic mutation set, inhibitor-supplemented synthetic hydrolysate PMID:25287021
- HUR1: null, systematic mutation set, inhibitor-supplemented synthetic hydrolysate PMID:25287021
- IDH1: null, systematic mutation set, inhibitor-supplemented synthetic hydrolysate PMID:25287021
- IDP1: null, systematic mutation set, inhibitor-supplemented synthetic hydrolysate PMID:25287021
- INO2: null, systematic mutation set, inhibitor-supplemented synthetic hydrolysate PMID:25287021
- INO4: null, systematic mutation set, inhibitor-supplemented synthetic hydrolysate PMID:25287021
- IPK1: null, systematic mutation set, inhibitor-supplemented synthetic hydrolysate PMID:25287021
- IRC13: null, systematic mutation set, inhibitor-supplemented synthetic hydrolysate PMID:25287021
- IRC2 (Dubious open reading frame; unlikely to encode a functional protein, based on available experimental and comparative sequence data; partially overlaps ALT2/YDR111C; null mutant displays increased levels of spontaneous Rad52p foci): null, systematic mutation set, inhibitor-supplemented synthetic hydrolysate PMID:25287021
- IRS4: null, systematic mutation set, inhibitor-supplemented synthetic hydrolysate PMID:25287021
- IST1 (Ist1p): null, systematic mutation set, inhibitor-supplemented synthetic hydrolysate PMID:25287021
- IWR1: null, systematic mutation set, inhibitor-supplemented synthetic hydrolysate PMID:25287021
- LDB16 (Ldb16p): null, systematic mutation set, inhibitor-supplemented synthetic hydrolysate PMID:25287021
- LEA1: null, systematic mutation set, inhibitor-supplemented synthetic hydrolysate PMID:25287021
- LEO1: null, systematic mutation set, inhibitor-supplemented synthetic hydrolysate PMID:25287021
- LHP1: null, systematic mutation set, inhibitor-supplemented synthetic hydrolysate PMID:25287021
- LOA1: null, systematic mutation set, inhibitor-supplemented synthetic hydrolysate PMID:25287021
- LSM7: null, systematic mutation set, inhibitor-supplemented synthetic hydrolysate PMID:25287021
- LTV1: null, systematic mutation set, inhibitor-supplemented synthetic hydrolysate PMID:25287021
- MAK32: null, systematic mutation set, inhibitor-supplemented synthetic hydrolysate PMID:25287021
- MFA2 (mating pheromone a): null, systematic mutation set, inhibitor-supplemented synthetic hydrolysate PMID:25287021
- MGA2: null, systematic mutation set, inhibitor-supplemented synthetic hydrolysate PMID:25287021
- MKS1: null, systematic mutation set, inhibitor-supplemented synthetic hydrolysate PMID:25287021
- MPF1: null, systematic mutation set, inhibitor-supplemented synthetic hydrolysate PMID:25287021
- MRC1: null, systematic mutation set, inhibitor-supplemented synthetic hydrolysate PMID:25287021
- MRE11: null, systematic mutation set, inhibitor-supplemented synthetic hydrolysate PMID:25287021
- MRPL32: null, systematic mutation set, inhibitor-supplemented synthetic hydrolysate PMID:25287021
- MRPS35: null, systematic mutation set, inhibitor-supplemented synthetic hydrolysate PMID:25287021
- MSN2: null, systematic mutation set, inhibitor-supplemented synthetic hydrolysate PMID:25287021
- MSY1: null, systematic mutation set, inhibitor-supplemented synthetic hydrolysate PMID:25287021
- MXR2: null, systematic mutation set, inhibitor-supplemented synthetic hydrolysate PMID:25287021
- NDE1: null, systematic mutation set, inhibitor-supplemented synthetic hydrolysate PMID:25287021
- NDT80: null, systematic mutation set, inhibitor-supplemented synthetic hydrolysate PMID:25287021
- NPR2: null, systematic mutation set, inhibitor-supplemented synthetic hydrolysate PMID:25287021
- NRK1: null, systematic mutation set, inhibitor-supplemented synthetic hydrolysate PMID:25287021
- NSR1: null, systematic mutation set, inhibitor-supplemented synthetic hydrolysate PMID:25287021
- OPI3: null, systematic mutation set, inhibitor-supplemented synthetic hydrolysate PMID:25287021
- OPI9: null, systematic mutation set, inhibitor-supplemented synthetic hydrolysate PMID:25287021
- ORM1: null, systematic mutation set, inhibitor-supplemented synthetic hydrolysate PMID:25287021
- PAL2: null, systematic mutation set, inhibitor-supplemented synthetic hydrolysate PMID:25287021
- PDE2: null, systematic mutation set, inhibitor-supplemented synthetic hydrolysate PMID:25287021
- PDR17: null, systematic mutation set, inhibitor-supplemented synthetic hydrolysate PMID:25287021
- PEP5: null, systematic mutation set, inhibitor-supplemented synthetic hydrolysate PMID:25287021
- PET20 (Pet20p): null, systematic mutation set, inhibitor-supplemented synthetic hydrolysate PMID:25287021
- PEX34 (Pex34p): null, systematic mutation set, inhibitor-supplemented synthetic hydrolysate PMID:25287021
- PEX6: null, systematic mutation set, inhibitor-supplemented synthetic hydrolysate PMID:25287021
- PEX7 (Pex7p): null, systematic mutation set, inhibitor-supplemented synthetic hydrolysate PMID:25287021
- PIL1: null, systematic mutation set, inhibitor-supplemented synthetic hydrolysate PMID:25287021
- PKR1: null, systematic mutation set, inhibitor-supplemented synthetic hydrolysate PMID:25287021
- PMR1: null, systematic mutation set, inhibitor-supplemented synthetic hydrolysate PMID:25287021
- POP2: null, systematic mutation set, inhibitor-supplemented synthetic hydrolysate PMID:25287021
- PPT2: null, systematic mutation set, inhibitor-supplemented synthetic hydrolysate PMID:25287021
- PRS3 (ribose phosphate diphosphokinase subunit PRS3): null, systematic mutation set, inhibitor-supplemented synthetic hydrolysate PMID:25287021
- PSD2: null, systematic mutation set, inhibitor-supplemented synthetic hydrolysate PMID:25287021
- PTK2: null, systematic mutation set, inhibitor-supplemented synthetic hydrolysate PMID:25287021
- RAS2: null, systematic mutation set, inhibitor-supplemented synthetic hydrolysate PMID:25287021
- RAV1 (Rav1p): null, systematic mutation set, inhibitor-supplemented synthetic hydrolysate PMID:25287021
- RCF1: null, systematic mutation set, inhibitor-supplemented synthetic hydrolysate PMID:25287021
- RDI1: null, systematic mutation set, inhibitor-supplemented synthetic hydrolysate PMID:25287021
- RIC1: null, systematic mutation set, inhibitor-supplemented synthetic hydrolysate PMID:25287021
- RNH70 (Rnh70p): null, systematic mutation set, inhibitor-supplemented synthetic hydrolysate PMID:25287021
- ROM2: null, systematic mutation set, inhibitor-supplemented synthetic hydrolysate PMID:25287021
- RPB4 (DNA-directed RNA polymerase II subunit RPB4): null, systematic mutation set, inhibitor-supplemented synthetic hydrolysate PMID:25287021
- RPE1: null, systematic mutation set, inhibitor-supplemented synthetic hydrolysate PMID:25287021
- RPL13A (60S ribosomal protein eL13 RPL13A): null, systematic mutation set, inhibitor-supplemented synthetic hydrolysate PMID:25287021
- RPL13B: null, systematic mutation set, inhibitor-supplemented synthetic hydrolysate PMID:25287021
- RPL1B: null, systematic mutation set, inhibitor-supplemented synthetic hydrolysate PMID:25287021
- RPL20B: null, systematic mutation set, inhibitor-supplemented synthetic hydrolysate PMID:25287021
- RPL27A: null, systematic mutation set, inhibitor-supplemented synthetic hydrolysate PMID:25287021
- RPL36B: null, systematic mutation set, inhibitor-supplemented synthetic hydrolysate PMID:25287021
- RPL42B: null, systematic mutation set, inhibitor-supplemented synthetic hydrolysate PMID:25287021
- RPL9B: null, systematic mutation set, inhibitor-supplemented synthetic hydrolysate PMID:25287021
- RPS16A: null, systematic mutation set, inhibitor-supplemented synthetic hydrolysate PMID:25287021
- RPS16B: null, systematic mutation set, inhibitor-supplemented synthetic hydrolysate PMID:25287021
- RPS27B: null, systematic mutation set, inhibitor-supplemented synthetic hydrolysate PMID:25287021
- RQT4: null, systematic mutation set, inhibitor-supplemented synthetic hydrolysate PMID:25287021
- RTC2: null, systematic mutation set, inhibitor-supplemented synthetic hydrolysate PMID:25287021
- RTC3: null, systematic mutation set, inhibitor-supplemented synthetic hydrolysate PMID:25287021
- RTF1 (RNA polymerase-associated protein): null, systematic mutation set, inhibitor-supplemented synthetic hydrolysate PMID:25287021
- SAC1: null, systematic mutation set, inhibitor-supplemented synthetic hydrolysate PMID:25287021
- SAG1: null, systematic mutation set, inhibitor-supplemented synthetic hydrolysate PMID:25287021
- SAN1: null, systematic mutation set, inhibitor-supplemented synthetic hydrolysate PMID:25287021
- SEC66: null, systematic mutation set, inhibitor-supplemented synthetic hydrolysate PMID:25287021
- SER1: null, systematic mutation set, inhibitor-supplemented synthetic hydrolysate PMID:25287021
- SFP1 (zinc-coordinating transcription factor SFP1): null, systematic mutation set, inhibitor-supplemented synthetic hydrolysate PMID:25287021
- SIN4: null, systematic mutation set, inhibitor-supplemented synthetic hydrolysate PMID:25287021
- SIP3: null, systematic mutation set, inhibitor-supplemented synthetic hydrolysate PMID:25287021
- SIW14: null, systematic mutation set, inhibitor-supplemented synthetic hydrolysate PMID:25287021
- SLM3: null, systematic mutation set, inhibitor-supplemented synthetic hydrolysate PMID:25287021
- SLM5: null, systematic mutation set, inhibitor-supplemented synthetic hydrolysate PMID:25287021
- SNT1: null, systematic mutation set, inhibitor-supplemented synthetic hydrolysate PMID:25287021
- SOD1: null, systematic mutation set, inhibitor-supplemented synthetic hydrolysate PMID:25287021
- SRO9: null, systematic mutation set, inhibitor-supplemented synthetic hydrolysate PMID:25287021
- SSO2: null, systematic mutation set, inhibitor-supplemented synthetic hydrolysate PMID:25287021
- SSQ1: null, systematic mutation set, inhibitor-supplemented synthetic hydrolysate PMID:25287021
- STB5: null, systematic mutation set, inhibitor-supplemented synthetic hydrolysate PMID:25287021
- STO1: null, systematic mutation set, inhibitor-supplemented synthetic hydrolysate PMID:25287021
- STP22: null, systematic mutation set, inhibitor-supplemented synthetic hydrolysate PMID:25287021
- SUR1: null, systematic mutation set, inhibitor-supplemented synthetic hydrolysate PMID:25287021
- SWF1: null, systematic mutation set, inhibitor-supplemented synthetic hydrolysate PMID:25287021
- SYS1: null, systematic mutation set, inhibitor-supplemented synthetic hydrolysate PMID:25287021
- TEP1: null, systematic mutation set, inhibitor-supplemented synthetic hydrolysate PMID:25287021
- TEX1 (Tex1p): null, systematic mutation set, inhibitor-supplemented synthetic hydrolysate PMID:25287021
- THI12: null, systematic mutation set, inhibitor-supplemented synthetic hydrolysate PMID:25287021
- THI3: null, systematic mutation set, inhibitor-supplemented synthetic hydrolysate PMID:25287021
- THP1: null, systematic mutation set, inhibitor-supplemented synthetic hydrolysate PMID:25287021
- THP2: null, systematic mutation set, inhibitor-supplemented synthetic hydrolysate PMID:25287021
- TOM1: null, systematic mutation set, inhibitor-supplemented synthetic hydrolysate PMID:25287021
- TRM1: null, systematic mutation set, inhibitor-supplemented synthetic hydrolysate PMID:25287021
- TRS65: null, systematic mutation set, inhibitor-supplemented synthetic hydrolysate PMID:25287021
- UBP3: null, systematic mutation set, inhibitor-supplemented synthetic hydrolysate PMID:25287021
- UMP1: null, systematic mutation set, inhibitor-supplemented synthetic hydrolysate PMID:25287021
- VAC7: null, systematic mutation set, inhibitor-supplemented synthetic hydrolysate PMID:25287021
- VID22: null, systematic mutation set, inhibitor-supplemented synthetic hydrolysate PMID:25287021
- VMA1: null, systematic mutation set, inhibitor-supplemented synthetic hydrolysate PMID:25287021
- VMA21: null, systematic mutation set, inhibitor-supplemented synthetic hydrolysate PMID:25287021
- VMA22: null, systematic mutation set, inhibitor-supplemented synthetic hydrolysate PMID:25287021
- VMA8 (H(+)-transporting V1 sector ATPase subunit D): null, systematic mutation set, inhibitor-supplemented synthetic hydrolysate PMID:25287021
- VMS1 (Vms1p): null, systematic mutation set, inhibitor-supplemented synthetic hydrolysate PMID:25287021
- VPH1: null, systematic mutation set, inhibitor-supplemented synthetic hydrolysate PMID:25287021
- VPS1: null, systematic mutation set, inhibitor-supplemented synthetic hydrolysate PMID:25287021
- VPS16: null, systematic mutation set, inhibitor-supplemented synthetic hydrolysate PMID:25287021
- VPS20: null, systematic mutation set, inhibitor-supplemented synthetic hydrolysate PMID:25287021
- VPS25: null, systematic mutation set, inhibitor-supplemented synthetic hydrolysate PMID:25287021
- VPS27: null, systematic mutation set, inhibitor-supplemented synthetic hydrolysate PMID:25287021
- VPS52: null, systematic mutation set, inhibitor-supplemented synthetic hydrolysate PMID:25287021
- VPS61: null, systematic mutation set, inhibitor-supplemented synthetic hydrolysate PMID:25287021
- VRP1: null, systematic mutation set, inhibitor-supplemented synthetic hydrolysate PMID:25287021
- XRN1 (chromatin-binding exonuclease XRN1): null, systematic mutation set, inhibitor-supplemented synthetic hydrolysate PMID:25287021
- YAF9 (YEATS domain-containing protein YAF9): null, systematic mutation set, inhibitor-supplemented synthetic hydrolysate PMID:25287021
- YCR006C: null, systematic mutation set, inhibitor-supplemented synthetic hydrolysate PMID:25287021
- YDL068W: null, systematic mutation set, inhibitor-supplemented synthetic hydrolysate PMID:25287021
- YDR048C: null, systematic mutation set, inhibitor-supplemented synthetic hydrolysate PMID:25287021
- YGL007C-A: null, systematic mutation set, inhibitor-supplemented synthetic hydrolysate PMID:25287021
- YGL024W: null, systematic mutation set, inhibitor-supplemented synthetic hydrolysate PMID:25287021
- YGL188C-A: null, systematic mutation set, inhibitor-supplemented synthetic hydrolysate PMID:25287021
- YHL015W-A: null, systematic mutation set, inhibitor-supplemented synthetic hydrolysate PMID:25287021
- YKL118W: null, systematic mutation set, inhibitor-supplemented synthetic hydrolysate PMID:25287021
- YMR031W-A: null, systematic mutation set, inhibitor-supplemented synthetic hydrolysate PMID:25287021
- YMR194C-A: null, systematic mutation set, inhibitor-supplemented synthetic hydrolysate PMID:25287021
- YNL143C: null, systematic mutation set, inhibitor-supplemented synthetic hydrolysate PMID:25287021
- YNL170W: null, systematic mutation set, inhibitor-supplemented synthetic hydrolysate PMID:25287021
- YNL198C: null, systematic mutation set, inhibitor-supplemented synthetic hydrolysate PMID:25287021
- YNL285W: null, systematic mutation set, inhibitor-supplemented synthetic hydrolysate PMID:25287021
- YNL338W: null, systematic mutation set, inhibitor-supplemented synthetic hydrolysate PMID:25287021
- YNR005C: null, systematic mutation set, inhibitor-supplemented synthetic hydrolysate PMID:25287021
- YPL205C: null, systematic mutation set, inhibitor-supplemented synthetic hydrolysate PMID:25287021
- YPR099C: null, systematic mutation set, inhibitor-supplemented synthetic hydrolysate PMID:25287021
- ZWF1: null, systematic mutation set, inhibitor-supplemented synthetic hydrolysate PMID:25287021

Parent terms: is a vegetative growth: decreased
